RPL12P14 (Homo sapiens): relations recorded in curated interaction databases

RPL12P14 interacts with EWSR1 (BioGRID) [PMID 24999758].